# GO0000398 mrna splicing via spliceosome

Organism: Homo sapiens
Source: miEAA, miRWalk GO mature

microRNAs (172):
hsa-let-7a-5p, hsa-let-7b-5p, hsa-let-7c-5p, hsa-let-7d-5p, hsa-let-7e, hsa-let-7e-5p, hsa-let-7f-1-3p, hsa-let-7f-5p, hsa-miR-1-3p, hsa-miR-100-5p, hsa-miR-103a-3p, hsa-miR-106a-5p, hsa-miR-106b-3p, hsa-miR-106b-5p, hsa-miR-10a-3p, hsa-miR-10a-5p, hsa-miR-10b-5p, hsa-miR-1180-3p, hsa-miR-1224-3p, hsa-miR-1226-3p, hsa-miR-1229-3p, hsa-miR-1236-3p, hsa-miR-124-3p, hsa-miR-125b-5p, hsa-miR-126-3p,
hsa-miR-1260b, hsa-miR-1268a, hsa-miR-128-3p, hsa-miR-1292-5p, hsa-miR-1295a, hsa-miR-1296-5p, hsa-miR-1301-3p, hsa-miR-1303, hsa-miR-1307-3p, hsa-miR-130b-3p, hsa-miR-130b-5p, hsa-miR-132-3p, hsa-miR-137-3p, hsa-miR-140-5p, hsa-miR-148b-3p, hsa-miR-149-5p, hsa-miR-151a-3p, hsa-miR-151a-5p, hsa-miR-155-5p, hsa-miR-15a-5p, hsa-miR-15b-5p, hsa-miR-16-5p, hsa-miR-17-3p, hsa-miR-17-5p, hsa-miR-181a-5p,
hsa-miR-181b-5p, hsa-miR-182-5p, hsa-miR-183-5p, hsa-miR-185-5p, hsa-miR-186-5p, hsa-miR-18a-3p, hsa-miR-18a-5p, hsa-miR-191-5p, hsa-miR-1913, hsa-miR-192-5p, hsa-miR-193a-3p, hsa-miR-193b-3p, hsa-miR-194-5p, hsa-miR-196a-5p, hsa-miR-196b-5p, hsa-miR-197-3p, hsa-miR-19b-3p, hsa-miR-205-5p, hsa-miR-20a-3p, hsa-miR-20a-5p, hsa-miR-21-5p, hsa-miR-210-3p, hsa-miR-215-5p, hsa-miR-22-3p, hsa-miR-22-5p,
hsa-miR-221-3p, hsa-miR-222-3p, hsa-miR-23a-3p, hsa-miR-23b-3p, hsa-miR-24-3p, hsa-miR-25-3p, hsa-miR-26a-5p, hsa-miR-26b-5p, hsa-miR-27b-3p, hsa-miR-296-3p, hsa-miR-29a-3p, hsa-miR-29c-3p, hsa-miR-30a-3p, hsa-miR-30a-5p, hsa-miR-30b-3p, hsa-miR-30b-5p, hsa-miR-30c-2-3p, hsa-miR-30c-5p, hsa-miR-30d-5p, hsa-miR-31-3p, hsa-miR-31-5p, hsa-miR-3176, hsa-miR-320a-3p, hsa-miR-320b, hsa-miR-320c,
hsa-miR-324-3p, hsa-miR-324-5p, hsa-miR-326, hsa-miR-328-3p, hsa-miR-330-3p, hsa-miR-331-3p, hsa-miR-335-5p, hsa-miR-338-3p, hsa-miR-339-5p, hsa-miR-340-5p, hsa-miR-342-3p, hsa-miR-342-5p, hsa-miR-346, hsa-miR-34a-5p, hsa-miR-34b-5p, hsa-miR-34c-5p, hsa-miR-361-3p, hsa-miR-361-5p, hsa-miR-363-3p, hsa-miR-3679-3p, hsa-miR-374b-5p, hsa-miR-375-3p, hsa-miR-376a-3p, hsa-miR-376a-5p, hsa-miR-378a-3p,
hsa-miR-378a-5p, hsa-miR-421, hsa-miR-423-3p, hsa-miR-423-5p, hsa-miR-425-5p, hsa-miR-4326, hsa-miR-450a-5p, hsa-miR-454-3p, hsa-miR-455-3p, hsa-miR-484, hsa-miR-500a-5p, hsa-miR-503-5p, hsa-miR-504-5p, hsa-miR-505-3p, hsa-miR-505-5p, hsa-miR-532-3p, hsa-miR-542-5p, hsa-miR-548a-3p, hsa-miR-548b-3p, hsa-miR-590-3p, hsa-miR-605-5p, hsa-miR-615-3p, hsa-miR-652-3p, hsa-miR-664a-3p, hsa-miR-671-5p,
hsa-miR-7-1-3p, hsa-miR-7-5p, hsa-miR-708-5p, hsa-miR-744-5p, hsa-miR-760, hsa-miR-766-3p, hsa-miR-769-3p, hsa-miR-769-5p, hsa-miR-874-3p, hsa-miR-877-3p, hsa-miR-877-5p, hsa-miR-92a-3p, hsa-miR-92b-3p, hsa-miR-93-3p, hsa-miR-93-5p, hsa-miR-935, hsa-miR-940, hsa-miR-96-5p, hsa-miR-98-5p, hsa-miR-99a-3p, hsa-miR-99a-5p, hsa-miR-99b-5p
